RFX1
Homo sapiens, Harmonizome dataset MotifMap Predicted Transcription Factor Targets

regulatory factor X, 1 (influences HLA class II expression). This gene is a member of the regulatory factor X gene family, which encodes transcription factors that contain a highly-conserved winged helix DNA binding domain. The protein encoded by this gene is structurally related to regulatory factors X2, X3, X4, and X5. It is a transcriptional activator that can bind DNA as a monomer or as a heterodimer with RFX family members X2, X3, and X5, but not with X4. This protein binds to the X-boxes of MHC class II genes and is essential for their expression. Also, it can bind to an inverted repeat that is required for expression of hepatitis B virus genes. [provided by RefSeq, Jul 2008] (NCBI Entrez Gene Database, 5989)

Set type: transcription factor
Association: target gene-transcription factor associations predicted using known transcription factor binding site motifs
Measurement: association by computational motif search

Genes (653):
ABAT, ABCC1, ABCG5, ABHD14A, ABHD14A-ACY1, ABLIM3, ACTC1, ADGRG1, AHI1-DT, AHSA1, AJAP1, AKAP11, AKAP6, AKAP8L, AKIRIN1, ALDOA, AMHR2, AMZ1, ANK2, ANKFN1, ANKRD6, AP1M1, AP1S1, AP3M2, AP4M1,
AP5S1, APC2, APLP1, ARG2, ARHGAP32, ARID3C, ARID4A, ARL13B, ARL2BP, ARL6, ARMC2, ARMC3, ARRDC4, ASB2, ASPDH, ATAT1, ATF6B, ATN1, ATOSB, ATP5PB, ATP9B, B3GALT5, B3GAT3, B3GNT1, BAALC,
BAIAP3, BASP1, BATF, BBS1, BCL2L1, BDP1, BEND7, BMP6, BMPR1B, BPI, BRD2, BRMS1, BRSK2, BTBD16, BTBD19, BTBD3, BTRC, C11orf42, C12orf75, C12orf76, C14orf132, C16orf86, C19orf81, C20orf202, C3orf62,
C4orf51, C9orf50, CABCOCO1, CACNA2D3, CACNB3, CARD8, CASZ1, CCDC126, CCDC30, CCDC33, CCDC40, CCDC60, CCDC83, CCDC91, CCT2, CDC14A, CDC25B, CDHR1, CDK18, CDKN2C, CELF5, CENPH, CFAP100, CFAP107, CFAP161,
CFAP263, CFAP47, CFAP54, CFAP73, CHL1, CIMAP1C, CIMIP1, CIMIP2C, CIMIP6, CIROZ, CLDN20, CLSTN3, CMIP, CNGA4, CNIH2, CNOT8, COL4A6, COPZ2, COQ6, COXFA4L2, CPXCR1, CRACD, CSNK1G2, CSPP1, CSRNP3,
CSTF3-DT, CXADR, CXorf58, CYSLTR2, CYTH2, DAAM1, DBN1, DBP, DCAF15, DCDC2B, DCSTAMP, DCTN1-AS1, DDR1, DDX17, DGKZ, DHX40, DIAPH1, DLG1, DLGAP1-AS1, DLGAP2, DLX2, DMTN, DNAAF19, DNAAF6, DNAH1,
DNAH2, DNAI1, DNAI2, DNAJA1, DNAJC1, DNAJC10, DNAJC16, DPCD, DPF1, DSE, DTHD1, DTNB, DUSP21, DYDC2, DYNC2H1, DYNC2LI1, DYRK3, E2F3, EFHD2, EFNB3, EGOT, EIF2B2, ELAPOR1, ELMOD2, ENO4,
ERC1, ERC2, ERLN, ESRRA, ETNK2, ETS2, FAM110A, FAM222A, FAM76A, FARS2, FBL, FBXL15, FCHO1, FGF4, FGR, FIG4, FKRP, FLJ45079, FLT4, FLVCR2, FMNL2, FNBP4, FOXN3-AS1, FUS, FXYD7,
FYN, FZD1, GABARAPL2, GAST, GCN1, GEMIN7, GGNBP2, GJA9, GLI1, GMFG, GNB2, GNG2, GNPAT, GOLM2, GPATCH2, GPD1, GPR162, GPR17, GPR19, GRIK1, GRIK2, GRIN2D, GRM1, GRM3, GSDMC,
GSTZ1, GTF2IRD2B, HAT1, HCN4, HDDC2, HIC1, HM13, HMG20B, HMGN2, HNF4A, HOATZ, HPCAL1, HPS4, ICAM5, ID1, IDS, IER5L, IFT122, IGSF1, IL27, IL4, INHBB, INPP5B, INTU, IP6K1,
IPO11, IPO11-LRRC70, IRF4, ISOC2, ITPKA, JAM2, JPH4, JUNB, KATNAL2, KCNIP3, KCNJ9, KCNK12, KCNK15, KCNMA1, KDM2A, KDM3A, KDM4C, KDM6B, KIF21B, KIFBP, KIRREL2, KIRREL3, KISS1, KLF6, KLHDC8B,
KLHDC9, KLHL29, KMT5C, KPNA6, KTI12, KY, L1CAM, L3MBTL2, LARGE2, LETM2, LFNG, LGALS3, LINC00112, LINC00575, LINC00856, LINC00955, LINC02873, LOC100128531, LOC100130476, LOC100130705, LOC100130880, LOC100271832, LOC100505918, LOC100506314, LOC100506497,
LOC100507547, LOC100652824, LOC145837, LOC151484, LOC221122, LOC401296, LOC401320, LOC642852, LRFN5, LRG1, LRRC10B, LRRC36, LRRC43, LRRC52, LRRC56, LRRC70, LRRC73, LRRC9, LTAP1, LTBP4, LTV1, MACC1-AS1, MAFK, MAGED1, MAP2K4,
MAP4, MAP7D1, MAPKBP1, MAPRE2, MAPRE3, MAST1, MATN3, MBD1, MBD5, MBTD1, MED25, MED9, MEIS1, MIDEAS, MIMT1, MINDY4, MINK1, MIR1179, MIR124-3, MIR183, MIR208B, MIR2277, MIR3117, MIR34A, MIR3660,
MIR3664, MIR3960, MIR4260, MIR4308, MIR4310, MIR4453HG, MIR4493, MIR4727, MIR5192, MIR5197, MIR593, MIR9-1HG, MIR9-3HG, MIR92B, MKLN1, MLEC, MLF1, MORN1, MPP4, MPZL2, MRPS21, MSMO1, MYADM, MYG1, MYO1H,
NAA20, NAA40, NAA60, NAGS, NAT14, NAV3, NBR1, NDP, NDUFAF7, NDUFS3, NFASC, NFATC4, NHERF1, NKIRAS2, NKX6-1, NLGN2, NLGN3, NLRP1, NLRP14, NOL9, NONO, NPR3, NPRL2, NR1H2, NR2F2,
NRGN, NRL, NRSN2, NTM, NUBPL, NUCB2, NUDC, NYAP1, ODF1, OPRL1, OSBPL2, P3H3, PABPC4, PACRGL, PACSIN1, PAK4, PAK6, PALM2AKAP2, PANK2, PARP8, PARVB, PBX3, PCDHB1, PCNX4, PDCD6,
PDE4A, PDE4B, PDE7B, PELI3, PFKFB2, PFKM, PHACTR1, PHACTR3, PHEX, PHOSPHO2, PHOSPHO2-KLHL23, PIANP, PICK1, PIK3R2, PIN1, PINLYP, PKNOX2, PKP4, PLD3, PLEKHB1, PLP1, PNOC, PNPLA7, POLE, POU2F1,
PPAN, PPAN-P2RY11, PPEF1, PPM1E, PPM1J, PPOX, PPP1R21, PPP1R2C, PPP5C, PRELP, PRKACB, PRKAR1A, PRKCG, PRKCSH, PRMT1, PRPF4, PRR7, PRRG3, PRRT2, PSMF1, PTDSS2, PTH2, PTK2B, PTMS, PTPDC1,
PTPN1, PTPN13, PTPRE, PTPRH, PYGO2, QRFP, QRICH1, QTRT1, RAB3IP, RAI14, RALYL, RAPGEFL1, RASSF7, RBFOX3, RBM23, REM1, REPIN1, REPS2, RFC5, RFX3, RFX4, RGS3, RHOBTB2, RIIAD1, RIMOC1,
RIPOR1, RMST, RND2, RNF139, RNF157-AS1, RNF182, RNF183, RNF220, RNF5, RPL35A, RPP38, RPTOR, RSPH4A, RTP1, RUNDC1, RUNX1, RXRA, SASH1, SAXO4, SCARF2, SCNM1, SCUBE3, SCYL2, SEC61A2, SEL1L3,
SEMA3B, SEMA4B, SERTAD2, SEZ6, SFMBT2, SFR1, SGCE, SH2D5, SH2D6, SHANK2-AS3, SIAE, SIL1, SIX3, SIX6, SLC16A2, SLC17A6, SLC25A14, SLC25A27, SLC27A1, SLC35H1, SLC37A1, SLC44A1, SLC4A8, SLC6A17, SLIRP-OT1,
SMG7, SMIM45, SNORD46, SOX6, SPAG16, SPATA13, SPATA17, SPMIP7, SPNS1, SPOCD1, SREK1, SSTR5, STAC3, STAM2, SWSAP1, SYNCRIP, SYS1, SYS1-DBNDD2, TAF6L, TAMALIN, TAOK2, TBCEL, TCTN2, TEX9, THNSL1,
THOP1, TIAM1, TM4SF4, TMEM109, TMEM219, TMEM31, TMEM67, TMEM89, TMEM8B, TMIE, TMIGD2, TMPRSS7, TNFRSF19, TNPO1, TNRC6A, TP53AIP1, TPGS1, TRAF4, TRAIP, TRAK1, TRIM2, TRIM39, TRIM46, TRIM47, TRMT9B,
TSC22D3, TSNAXIP1, TSPOAP1-AS1, TTC12, TTC16, TTC23L, TTC8, TTLL10, TTLL3, TTLL9, TTYH1, TUB, TUBB3, U2AF2, UBB, UBE2E1, UBN2, UBXN10, UFM1, UVRAG, UXT, VEGFA, VMA21, VPS13A, VWA3A,
VWA3B, WDR17, WDR38, WDR54, WDR7, WDR90, WFDC6, WHR1, WIPF2, WWOX, XPC, XPR1, YIF1A, ZBTB38, ZBTB40, ZBTB48, ZC3H10, ZC3H12C, ZCCHC18, ZDHHC23, ZDHHC9, ZMYM3, ZNF473, ZNF474, ZNF593,
ZNF653, ZRANB3, ZSWIM1
